GO term: protein kinase regulator activity
Species: Arabidopsis thaliana
Database: Gene Ontology annotations
Description: Modulates the activity of a protein kinase, an enzyme which phosphorylates a protein.
Identifier: GO:0019887
Parent terms: is a kinase regulator activity
Child terms with annotated genes: protein kinase inhibitor activity (15); cyclin-dependent protein kinase regulator activity (52); protein kinase activator activity (39)
Aspect: molecular function
Evidence codes: IBA biological aspect of ancestor; IDA direct assay; IEA electronic annotation; IPI physical interaction

Genes annotated directly (12):
- AKINBETA1 (5'-AMP-activated protein kinase beta-2 subunit protein): enables, IDA PMID:25736509; IBA
- AT2G28060 (5'-AMP-activated protein kinase beta-2 subunit protein): enables, IDA PMID:25736509; IPI with KIN10, KIN11 PMID:25736509; IBA
- AT3G18770 (Autophagy-related protein 13): enables, IBA
- AT4G16360 (SNF1-related protein kinase regulatory subunit beta-2): enables, IDA PMID:25736509; IBA
- ATG13 (Autophagy-related protein 13): enables, IBA
- CKB1 (casein kinase II beta chain 1): enables, IDA PMID:7696877; IEA; IBA
- CKB2 (casein kinase II beta chain 2): enables, IEA; IBA
- CKB3 (casein kinase II beta chain 3): enables, IDA PMID:9724822; IEA; IBA
- CKB4 (casein kinase II beta subunit 4): enables, IEA; IBA
- ILA (ILITYHIA): enables, IBA
- KING1 (SNF1-related protein kinase regulatory subunit gamma 1): enables, IPI with SNF4 PMID:25736509
- SNF4 (sucrose nonfermenting-like protein): enables, IDA PMID:25736509

Further genes annotated to more specific terms (90):
- CYCA3;1 (Cyclin A3;1)
- CYCD7;1 (CYCLIN D7;1)
- CYCT1;1 (cyclin T1;1)
- AT4G22860 (Cell cycle regulated microtubule associated protein)
- CYCD4;2 (cyclin d4;2)
- AT5G14720 (Protein kinase superfamily protein)
- CYCD3;2 (CYCLIN D3;2)
- CYCJ18 (cyclin J18)
- FUT11 (fucosyltransferase 11)
- AT4G11990 (Cell cycle regulated microtubule associated protein)
- TPX2
- KRP2 (KIP-related protein 2)
- AT5G48640 (Cyclin family protein)
- SDS (Cyclin family protein)
- MKP2 (MAPK phosphatase 2)
- CYCD1;1 (CYCLIN D1;1)
- PDK1 (3'-phosphoinositide-dependent protein kinase 1)
- RCY1 (arginine-rich cyclin 1)
- AT5G47700 (60S acidic ribosomal protein family)
- ICK3 (Cyclin-dependent kinase inhibitor family protein)
- AT4G10730 (Protein kinase superfamily protein)
- AT5G20430 (Mob1/phocein family protein)
- AT1G20590 (cyclin)
- CYCA1;2 (CYCLIN A1;2)
- AT5G48630 (Cyclin family protein)
- AT5G07170 (Cell cycle regulated microtubule associated protein)
- CYCD6;1 (Cyclin D6;1)
- CYCB3;1 (cyclin b3;1)
- CYCD4;1 (CYCLIN D4;1)
- CYCT1;2 (Cyclin family protein)
- AT5G45190 (Cyclin family protein)
- AT4G38810 (Calcium-binding EF-hand family protein)
- CYCA2;4 (Cyclin A2;4)
- CYCB2;3 (Cyclin B2;3)
- CKS2 (CDK-subunit 2)
- CYCB1;4 (Cyclin B1;4)
- AT2G32710 (Cyclin-dependent kinase inhibitor family protein)
- CYCA2;1 (cyclin a2;1)
- CYCB1;5 (CYCLIN B1;5)
- AT5G47540 (Mo25 family protein)
- ICK5 (Cyclin-dependent kinase inhibitor family protein)
- AT1G70430 (Protein kinase superfamily protein)
- ICK6 (inhibitor/interactor with cyclin-dependent kinase)
- CYCT1;3 (cyclin T 1;3)
- MOB1-like (Mob1/phocein family protein)
- AT4G17270 (Mo25 family protein)
- CYCA3;3 (Cyclin A3;3)
- CYCB2;1 (Cyclin B2;1)
- CYC1BAT (Cyclin family protein)
- CYCB2;4 (CYCLIN B2;4)
- MKK9 (MAP kinase kinase 9)
- ICK1 (Cyclin-dependent kinase inhibitor family protein)
- CYCA2;3 (CYCLIN A2;3)
- SIM (cyclin-dependent protein kinase inhibitor)
- BKI1 (BRI1 kinase inhibitor 1)
- CAK4 (CDK-activating kinase 4)
- AT1G79640 (Protein kinase superfamily protein)
- CYCD5;1 (cyclin d5;1)
- AT5G37478 (TPX2 (targeting protein for Xklp2) protein family)
- AT4G24100 (Protein kinase superfamily protein)
- CYCA1;1 (Cyclin A1;1)
- AT5G20440 (Mob1/phocein family protein)
- AT5G44270 (TPX2 (targeting protein for Xklp2) protein family)
- CYCT1;4 (Cyclin family protein)
- AT5G62240 (Cell cycle regulated microtubule associated protein)
- CYCD2;1 (Cyclin D2;1)
- AT3G01015 (TPX2 (targeting protein for Xklp2) protein family)
- CYCH;1 (cyclin H;1)
- CYCB2;2 (Cyclin B2;2)
- CYC3B (mitotic-like cyclin 3B from Arabidopsi)
- CYCB1;3 (CYCLIN B1;3)
- AT1G01100 (60S acidic ribosomal protein family)
- AT5G15510 (TPX2 (targeting protein for Xklp2) protein family)
- CYCA3;2 (cyclin-dependent protein kinase 3;2)
- J3 (DNAJ homologue 3)
- AT2G15270 (PRKR-interacting protein)
- CKS1 (cyclin-dependent kinase-subunit 1)
- ABI2 (Protein phosphatase 2C family protein)
- CYCB1;1 (CYCLIN B1;1)
- AT2G03410 (Mo25 family protein)
- CYCA3;4 (CYCLIN A3;4)
- AT4G19045 (Mob1/phocein family protein)
- KRP6 (KIP-related protein 6)
- RWP1 (HXXXD-type acyl-transferase family protein)
- AT4G14480 (Protein kinase superfamily protein)
- AT1G23700 (Protein kinase superfamily protein)
- AT4G00810 (60S acidic ribosomal protein family)
- CYCD3;1 (CYCLIN D3;1)
- AT5G24510 (60S acidic ribosomal protein family)
- CYCD3;3 (CYCLIN D3;3)
